# ZNF140 (zinc finger protein 140)

Organism: Homo sapiens
Source: TransmiR v3, ChIP-seq

Level 1: binding at a predicted promoter (5):
- hsa-mir-12136
- hsa-mir-4481
- hsa-mir-6133
- hsa-mir-6846
- hsa-mir-8089

Level 2: binding at a promoter supported by high-throughput data (1):
hsa-mir-6881
